Organism: Homo sapiens
Source: miEAA, miRBase Seed family mature

microRNAs (1):
hsa-miR-1276

microRNA set: AAAGAGC
